ZIMELDINE
Homo sapiens, Probes & Drugs

Targets (5):
- SLC6A2 (solute carrier family 6 member 2): biochemical pActivity 5.03
- SLC6A4 (solute carrier family 6 member 4): biochemical pActivity 6.82
- HTR2C (5-hydroxytryptamine receptor 2C): biochemical pActivity 6.16
- HTR2A (5-hydroxytryptamine receptor 2A): biochemical pActivity 6.03
- DRD2 (dopamine receptor D2): biochemical pActivity 5.73
